Organism: Homo sapiens
Source: ChEA3 tissue library, lymphatic
Content: genes co-expressed with the factor in samples of this tissue

Co-expressed genes (300):
KLC3, IARS2P1, AGBL4, KCNA7, YWHAQP5, RP5-1198O20.5, HAP1, RP11-111M22.2, CCT6B, MAPK8IP2, PCDHB1, CEACAM22P, SLC24A2, MAGEA10, CATSPERG, L2HGDH, RP11-307A17.2, BNIP3P28, AC008565.1, NWD1, KIF6, ATP5MGL, CTD-2521M24.4, CA6, RNF222,
FOXL2NB, TMEM78, BDP1, SH2D6, REXO1L1P, INSYN1, SLC3A1, SLC5A5, MRPS17P1, PRR23C, HTN3, PPP5D1P, CFAP97D1, RP11-454F8.2, SLC25A21, RP11-586D19.1, CACNG8, HYKK, CTD-2542C24.2, WNT9B, RPL32P3, XKR9, RP5-1000K24.2, AC074019.2, RP11-365F18.3,
ZKSCAN3, MED17, ZNF568, TSSC2, GPR83, SPATA21, NBR2, RNF223, C4orf36, ASB14, RP11-597D13.7, ZNF527, IZUMO2, GAGE1, TRMT10B, ZNF121, BRDT, CYP4F8, SMIM31, BORCS8, GSDMA, ZNF674, NBEAP1, MEIOC, ZNF396,
PLA2G2C, C2orf81, DBT, THAP5, RP11-386I23.1, RP11-1264N5.1, PPIL6, SLC28A2, TCTN1, ZNF677, CATSPER2P1, PCDHA9, ZNF606, DNAAF2, RP11-339B9.1, NDE1P2, PAAF1, PPP3CA, EFCAB5, ZNF419, ZNF157, RP11-503N18.5, METTL21A, C17orf75, TRPM8,
LINC02210, PRR19, CTC-281F24.3, POM121L7P, PLEKHD1, AC074141.3, ZNF432, HNRNPA3P15, PTGR2, SLIRP-OT1, CFAP69, GSTT4, AC017081.1, AC017081.3, RP11-77H9.1, PPP1R27, USP9YP3, AIPL1, KCNV1, KDM6A, CD300LD, CDHR4, AC016712.1, PDE6A, ZNG1A,
TMPRSS11BNL, TSPYL1, TMEM116, ECT2L, MTCO3P21, OPRD1, MDH1B, ARHGAP42P5, OR7E94P, LYRM7, SPACA9, ZNF793, NOS1, MIDEAS, GDNF, PCDHGA8, RP11-687F6.4, SVIP, RHD, GABRG3, CTC-539A10.7, CHRM5, LRRTM4, PPIAL4G, PIGP,
RP11-382D8.5, PDE11A, ARIH2OS, TMEM210, KRT18P59, ZC3H8, MOGAT3, ESCO1, SPATA17, PANO1, SHISAL2A, MGAT4C, RPS20P22, ZNF90P1, NPAP1P2, MOBP, CMB9-22P13.1, TDRD12, PSMD10P2, SLC30A4, SAG, GALR1, SEC14L5, ZNF33B, XKR6,
AF111168.1, SYNRG, ZNF430, CCDC59, DDX50P1, RP11-294O2.1, PRDM14, MPV17L, ANKRD45, FAM76A, RP11-744O11.2, USP9Y, SPATA1, AMD1P4, RP11-231P20.2, GTF2H2, LDHBP1, PRSS40A, AL356289.1, MTFMT, RP11-483G21.3, LRBA, RP11-33O4.2, WDR73, PPM1K,
RPS15AP10, ZNF562, RP1-34L19.1, RP11-346I3.2, CFAP299, CCDC62, SLC14A2, AC110926.4, FBXL17, INGX, DNAJB7, RP11-570L14.1, ZNF233, CYSLTR1, CRYBB2P1, ZNF726, GTPBP10, SLC19A4P, CFAP68, ARHGEF26, HINFP, ZNG1B, CYP4F62P, VSX1, GS1-124K5.2,
RP11-809N15.3, SLC52A1, BBIP1, ANKRD62, RP11-804M7.1, UQCRHL, GABRA3, CELA2A, ORC4, HNRNPA1P54, MAS1, DTD2, PCDHA10, EXPH5, TEDDM1, SLC60A1, NUTM2G, RP11-40A7.2, TERB1, ARRDC5, FBXO48, ZNF497, IFT88, KRTAP9-6, MAP3K15,
MKRN9P, PARP11, DNAJC16, TCEANC2, MINAR2, PNLIPP1, UGT8, LINC02898, RP11-12J10.3, ABHD1, RBM23, NANOG, FAM221A, THAP6, ACBD7, CRX, MTND4P30, RRP8, RP11-597G23.1, RP1-7G5.5, TMEM192, HOXB13, KRR1P1, RP11-330C7.3, SEC22A,
TCEANC, RP11-123C21.2, LRRD1, TMEM105, AARD, RNFT2, POU5F2, ZNF7, DUSP28, METTL22, CCDC158, CSPG4P12, RUNDC1, RAB5CP1, COA1, RP11-229P13.2, HMGN2P46, PNPLA1, RPS6P20, HHLA2, NUCLEOLINP1, ZNF333, BCO2, RDH11, FUT2BP

Transcription factor: LMX1B (LIM homeobox transcription factor 1 beta)
